Organism: Homo sapiens
Source: DisGeNET, all sources
Class: Finding

Score 0.1 to 0.3 (25):
- ABCA4 (ATP binding cassette subfamily A member 4)
- ALDH3A2 (aldehyde dehydrogenase 3 family member A2)
- CNGA3 (cyclic nucleotide gated channel subunit alpha 3)
- CRX (cone-rod homeobox)
- VCAN (versican)
- EFEMP1 (EGF-like fibulin extracellular matrix protein 1)
- GNAT2 (G protein subunit alpha transducin 2)
- PDE6C (phosphodiesterase 6C)
- PDE6H (phosphodiesterase 6H)
- PRPH2 (peripherin 2)
- RGR (retinal G protein coupled receptor)
- RPGR (retinitis pigmentosa GTPase regulator)
- RS1 (retinoschisin 1)
- ELOVL4 (ELOVL fatty acid elongase 4)
- TUB (TUB bipartite transcription factor)
- USH2A (usherin)
- BEST1 (bestrophin 1)
- PROM1 (prominin 1)
- TOPORS (TOP1 binding arginine/serine rich protein, E3 ubiquitin ligase)
- ATF6 (activating transcription factor 6)
- SNRNP200 (small nuclear ribonucleoprotein U5 subunit 200)
- TRNT1 (tRNA nucleotidyl transferase 1)
- CNGB3 (cyclic nucleotide gated channel subunit beta 3)
- MFRP (membrane frizzled-related protein)
- CERKL (CERK like autophagy regulator)

Disease: Retinal pigment epithelial atrophy
UMLS: C1840457
